Organism: Homo sapiens
Source: Harmonizome dataset GO Cellular Component Annotations 2015 (part 2 of 3)
Set type: cellular component

Genes, continued:
HCFC2, HCK, HCRT, HDAC1, HDAC10, HDAC11, HDAC2, HDAC3, HDAC4, HDAC5, HDAC6, HDAC7, HDAC8, HDAC9, HDDC2, HDGFL1, HDGFL2, HDGFL3, HDHD3, HDHD5, HDLBP, HDX, HEATR1, HEBP1, HEBP2,
HECTD1, HECTD2, HECTD3, HECW2, HELLS, HELQ, HELT, HEMK1, HENMT1, HEPACAM2, HERC1, HERC2, HERC3, HERC4, HERC5, HERC6, HERPUD1, HES1, HES2, HES3, HES4, HES6, HES7, HESX1, HEXB,
HEXD, HEXIM1, HEXIM2, HEY1, HEY2, HEYL, HFE, HFM1, HGS, HHATL, HHEX, HIC2, HID1, HIF1A, HIF1AN, HIKESHI, HILPDA, HINFP, HINT1, HINT2, HINT3, HIP1, HIP1R, HIPK1, HIPK2,
HIPK3, HIPK4, HIRA, HIRIP3, HIVEP1, HIVEP3, HJURP, HK1, HK3, HLA-DOB, HLA-DRA, HLA-F, HLCS, HLF, HLTF, HLX, HM13, HMBOX1, HMG20A, HMG20B, HMGA1, HMGA2, HMGB1, HMGB2, HMGB3,
HMGB4, HMGCL, HMGCLL1, HMGCR, HMGCS1, HMGCS2, HMGN1, HMGN2, HMGN4, HMGN5, HMGXB3, HMOX1, HMX1, HMX2, HMX3, HNF1A, HNF1B, HNF4A, HNRNPA0, HNRNPA1, HNRNPA2B1, HNRNPA3, HNRNPAB, HNRNPC, HNRNPCL1,
HNRNPCL2, HNRNPD, HNRNPF, HNRNPH1, HNRNPH2, HNRNPH3, HNRNPK, HNRNPL, HNRNPLL, HNRNPM, HNRNPR, HNRNPU, HNRNPUL1, HNRNPUL2, HOGA1, HOMER2, HOMEZ, HOOK2, HOOK3, HOPX, HORMAD1, HORMAD2, HOXA1, HOXA10, HOXA11,
HOXA13, HOXA4, HOXA5, HOXA6, HOXA7, HOXA9, HOXB1, HOXB2, HOXB3, HOXB4, HOXB5, HOXB6, HOXB7, HOXB8, HOXB9, HOXC12, HOXC13, HOXC4, HOXC8, HOXC9, HOXD1, HOXD10, HOXD12, HOXD13, HOXD3,
HOXD4, HOXD8, HOXD9, HP1BP3, HPF1, HPS1, HPS4, HPS6, HPSE, HR, HRAS, HRG, HRK, HRNR, HSBP1, HSCB, HSD11B2, HSD17B10, HSD17B11, HSD17B13, HSD17B3, HSD17B4, HSD17B6, HSD3B2, HSDL1,
HSDL2, HSF1, HSF2, HSF5, HSH2D, HSP90AA1, HSP90AB1, HSP90B1, HSPA13, HSPA14, HSPA2, HSPA4, HSPA4L, HSPA5, HSPA6, HSPA8, HSPA9, HSPB1, HSPB2, HSPB3, HSPB6, HSPB7, HSPB8, HSPB9, HSPD1,
HSPE1, HTATIP2, HTATSF1, HTR2A, HTR4, HTR5A, HTRA2, HTT, HUNK, HUS1, HUS1B, HUWE1, HYAL1, HYAL2, HYAL3, HYLS1, HYOU1, HYPK, IARS2, ICMT, ID1, ID2, ID3, ID4, IDE,
IDH1, IDH2, IDH3A, IDH3B, IDH3G, IDI1, IDI2, IDO1, IDUA, IER3, IER3IP1, IFI16, IFI27, IFI30, IFI35, IFI6, IFIH1, IFIT2, IFIT3, IFIT5, IFNGR1, IFNGR2, IFRD1, IFRD2, IFT140,
IFT20, IFT22, IFT25, IFT27, IFT38, IFT43, IFT46, IFT52, IFT54, IFT56, IFT57, IFT74, IFT80, IFT81, IFT88, IGF1R, IGF2BP1, IGF2BP2, IGF2BP3, IGF2R, IGFBP2, IGFBP3, IGFBP6, IGFN1, IGHMBP2,
IK, IKBIP, IKBKB, IKBKE, IKBKG, IKZF1, IKZF2, IKZF3, IKZF4, IKZF5, IL15, IL16, IL17RD, IL1B, IL24, IL33, IL37, IL4I1, ILF2, ILF3, ILRUN, IMMP1L, IMMT, IMP3, IMP4,
IMPDH1, IMPDH2, INA, INCA1, INCENP, INF2, ING1, ING2, ING3, ING4, ING5, INIP, INO80, INO80B, INO80C, INO80D, INO80E, INPP4B, INPP5B, INPP5E, INPP5K, INPPL1, INSIG1, INSM1, INSM2,
INSR, INTS13, INTS3, INTS5, INTS6, INTS7, INVS, IP6K1, IP6K2, IP6K3, IPMK, IPO11, IPO13, IPO5, IPO9, IQCB1, IQCN, IQGAP1, IQGAP2, IQSEC1, IQSEC2, IQSEC3, IQUB, IRAG1, IRAG2,
IRAK1, IRAK1BP1, IRAK2, IRAK3, IRAK4, IREB2, IRF1, IRF2BP1, IRF2BP2, IRF2BPL, IRF3, IRF4, IRF5, IRF6, IRF7, IRF9, IRS1, IRX1, IRX2, IRX3, IRX4, IRX5, IRX6, ISCA1, ISCA2,
ISCU, ISG20, ISG20L2, ISL1, ISL2, ISOC1, ISOC2, IST1, ISX, ITCH, ITGA1, ITGA2, ITGA8, ITGAM, ITGAV, ITGB1, ITGB1BP1, ITGB3, ITGB3BP, ITGB5, ITM2B, ITM2C, ITPKC, ITPR1, ITPR3,
ITPRID2, ITSN1, ITSN2, IVD, IVNS1ABP, IWS1, IZUMO4, JADE1, JAGN1, JAK1, JAK2, JAK3, JAKMIP2, JAKMIP3, JAM3, JARID2, JAZF1, JDP2, JMJD6, JMY, JPH4, JPT1, JPT2, JRKL, JTB,
JUN, JUND, JUP, KALRN, KANK1, KANK2, KANSL1, KANSL3, KARS1, KAT14, KAT2A, KAT2B, KAT5, KAT6A, KAT6B, KAT7, KAT8, KATNA1, KATNAL1, KATNAL2, KATNB1, KATNBL1, KATNIP, KAZN, KBTBD8,
KCNA1, KCNA5, KCNE1, KCNE2, KCNG1, KCNG3, KCNIP3, KCNIP4, KCNJ11, KCNJ2, KCNJ6, KCNJ8, KCNK1, KCNK9, KCNN2, KCNQ1, KCNRG, KCNS3, KCTD1, KCTD13, KCTD5, KDELR1, KDELR2, KDM1A, KDM1B,
KDM2A, KDM2B, KDM3A, KDM4A, KDM4B, KDM4E, KDM5A, KDM5B, KDM5C, KDM6A, KDM6B, KDM7A, KDM8, KDR, KDSR, KEAP1, KGD4, KHDRBS1, KHDRBS2, KHDRBS3, KHK, KHSRP, KIAA0319, KIAA0319L, KIAA0586,
KIAA0753, KICS2, KIDINS220, KIF11, KIF13A, KIF14, KIF15, KIF16B, KIF18A, KIF18B, KIF1B, KIF1C, KIF20A, KIF20B, KIF22, KIF23, KIF24, KIF2A, KIF2B, KIF2C, KIF3A, KIF3B, KIF4A, KIF5B, KIF6,
KIF9, KIFAP3, KIFBP, KIFC1, KIFC3, KIN, KIT, KITLG, KIZ, KLC1, KLF1, KLF10, KLF11, KLF12, KLF13, KLF15, KLF16, KLF17, KLF2, KLF3, KLF5, KLF6, KLF7, KLF8, KLF9,
KLHDC10, KLHDC2, KLHL1, KLHL12, KLHL14, KLHL17, KLHL2, KLHL20, KLHL21, KLHL22, KLHL27, KLHL3, KLHL4, KLHL41, KLHL42, KLHL5, KLHL7, KLK1, KLK11, KLK13, KLK3, KLK5, KLK6, KLK7, KLLN,
KMO, KMT2A, KMT2B, KMT2C, KMT2D, KMT2E, KMT5A, KNL1, KNOP1, KNSTRN, KNTC1, KPNA1, KPNA6, KPTN, KRAS, KRI1, KRR1, KRT1, KRT10, KRT13, KRT14, KRT15, KRT16, KRT18, KRT2,
KRT24, KRT5, KRT6A, KRT7, KRT73, KRT76, KRT77, KRT8, KRT9, KSR1, KTN1, KY, KYAT3, KYNU, L2HGDH, L3MBTL1, L3MBTL2, L3MBTL3, L3MBTL4, LACRT, LACTB, LACTB2, LAGE3, LAMA5, LAMP1,
LAMP2, LAMTOR1, LAMTOR2, LAMTOR4, LAMTOR5, LANCL1, LANCL2, LAP3, LAPTM4A, LAPTM5, LARGE1, LARP1B, LARP4B, LARP6, LARP7, LARS1, LARS2, LAS1L, LASP1, LAT, LAT2, LATS2, LAX1, LBH, LBX1,
LBX2, LCK, LCOR, LCORL, LCP1, LDB1, LDB2, LDB3, LDHA, LDHAL6B, LDHB, LDHC, LDHD, LDLR, LDLRAP1, LDOC1, LEF1, LEO1, LEPROT, LETM1, LEUTX, LGALS1, LGALS12, LGALS14, LGALS3,
LGI3, LGMN, LHCGR, LHPP, LHX1, LHX2, LHX3, LHX4, LHX5, LHX6, LHX8, LHX9, LIAS, LIG1, LIG3, LIG4, LIMA1, LIMD1, LIMK2, LIMS2, LIN28A, LIN28B, LIPA, LIPE, LIPF,
LIPG, LIPT1, LIPT2, LITAF, LLGL1, LLGL2, LMAN1, LMAN2, LMAN2L, LMBRD1, LMCD1, LMLN, LMNA, LMO1, LMO2, LMO7, LMTK1, LMTK2, LMX1A, LMX1B, LOC102724334, LOC81691, LONP1, LONP2, LOX,
LOXL1, LOXL2, LOXL3, LPAR1, LPAR2, LPCAT1, LPCAT2, LPCAT4, LPIN1, LPIN2, LPIN3, LPP, LPXN, LRAT, LRBA, LRIF1, LRP1, LRP2, LRP5, LRP6, LRPAP1, LRPPRC, LRRC10, LRRC26, LRRC41,
LRRC45, LRRC59, LRRCC1, LRRFIP1, LRRK1, LRRK2, LRRTM1, LRWD1, LSG1, LSM1, LSM10, LSM11, LSM14A, LSM3, LSM5, LSM6, LSP1, LSS, LST1, LTC4S, LTF, LUC7L3, LUZP1, LUZP4, LY6K,
LYAR, LYL1, LYN, LYPLA1, LYRM1, LYRM2, LYRM4, LYST, LYZL4, LZTS2, LZTS3, M6PR, MAB21L1, MAB21L2, MACC1, MACF1, MACO1, MACROD1, MACROD2, MACROH2A1, MACROH2A2, MAD1L1, MAD2L1, MAD2L1BP, MAD2L2,
MAEA, MAEL, MAF, MAF1, MAFA, MAFB, MAGEA1, MAGEA10, MAGEA11, MAGEC2, MAGED1, MAGEE1, MAGI2, MAGI3, MAGOH, MAIP1, MAK, MAK16, MAL, MALL, MALSU1, MALT1, MAMDC2, MAML1, MAML2,
MAML3, MAMLD1, MAMSTR, MAN1A1, MAN1A2, MAN1B1, MAN2A1, MAN2B1, MANBA, MANEA, MANF, MAOA, MAOB, MAP10, MAP1LC3A, MAP1LC3B, MAP1LC3B2, MAP1LC3C, MAP1S, MAP2, MAP2K1, MAP2K2, MAP2K4, MAP2K5, MAP2K6,
MAP2K7, MAP3K11, MAP3K20, MAP3K7, MAP3K7CL, MAP4, MAP6, MAP6D1, MAP7, MAP7D1, MAP7D2, MAP7D3, MAPK1, MAPK10, MAPK12, MAPK14, MAPK15, MAPK3, MAPK4, MAPK6, MAPK7, MAPK8, MAPK8IP1, MAPK8IP3, MAPK9,
MAPKAP1, MAPKAPK2, MAPKAPK3, MAPRE1, MAPRE2, MAPT, MARCHF1, MARCHF2, MARCHF3, MARCHF4, MARCHF5, MARCHF8, MARCHF9, MARCKS, MARF1, MARK1, MARK2, MARK4, MARS1, MARVELD1, MARVELD2, MARVELD3, MAST1, MAST2, MASTL,
MAT2B, MAU2, MAVS, MAX, MAZ, MBD1, MBD2, MBD4, MBD5, MBD6, MBIP, MBNL1, MBNL2, MBNL3, MBP, MBTD1, MBTPS1, MC4R, MCAM, MCAT, MCC, MCCC1, MCCC2, MCCD1, MCF2,
MCFD2, MCIDAS, MCL1, MCM10, MCM2, MCM3, MCM3AP, MCM4, MCM5, MCM6, MCM8, MCM9, MCMBP, MCRS1, MCU, MCUB, MDC1, MDFI, MDFIC, MDGA1, MDH1, MDH2, MDM2, MDM4, MDN1,
ME1, ME2, ME3, MEAF6, MECOM, MECP2, MECR, MED1, MED12, MED13, MED14, MED15, MED16, MED17, MED19, MED24, MED27, MED28, MED30, MED4, MED6, MED7, MEF2A, MEF2C, MEF2D,
MEFV, MEGF8, MEIG1, MEIOB, MEIS1, MEIS2, MEIS3, MELK, MEN1, MEOX1, MEOX2, MESD, MESP1, MESP2, MEST, METAP1, METAP1D, METTL1, METTL14, METTL16, METTL17, METTL21C, METTL22, METTL3, MEX3A,
MEX3B, MEX3C, MEX3D, MFF, MFN1, MFN2, MFSD8, MGARP, MGAT2, MGME1, MGMT, MGRN1, MGST1, MGST2, MGST3, MIA3, MIB1, MIB2, MICAL2, MICAL3, MICALL1, MICALL2, MICOS10, MICOS13, MICU1,
MICU2, MICU3, MID1, MID1IP1, MIDN, MIEF1, MIEF2, MIER2, MIER3, MIF4GD, MILR1, MIMS1, MINDY1, MINK1, MINPP1, MIOS, MIP, MIPEP, MIPOL1, MIR9-1HG, MIS12, MIS18A, MISP, MITD1, MITF,
MIX23, MKI67, MKKS, MKNK1, MKNK2, MKS1, MKX, MLANA, MLC1, MLEC, MLF1, MLF2, MLH1, MLH3, MLLT1, MLLT3, MLLT6, MLPH, MLX, MLXIP, MLXIPL, MLYCD, MMACHC, MMADHC, MMD,
MME, MMEL1, MMGT1, MMP14, MMP2, MMP3, MMS19, MMUT, MND1, MNDA, MNT, MNX1, MOAP1, MOB1B, MOB2, MOB4, MOBP, MOCS1, MOCS2, MOGAT2, MOGS, MON2, MORC1, MORC2, MORC3,
MORF4L2, MORN3, MOSPD1, MOV10, MPC1, MPC2, MPDU1, MPDZ, MPG, MPHOSPH10, MPHOSPH6, MPHOSPH8, MPHOSPH9, MPIG6B, MPLKIP, MPO, MPP1, MPP4, MPP7, MPPE1, MPRIP, MPV17, MPV17L, MPZL2, MR1,
MRAP, MRAP2, MRE11, MREG, MRFAP1, MRGBP, MRGPRX2, MRI1, MRM1, MRM2, MRM3, MRO, MRPL1, MRPL10, MRPL11, MRPL12, MRPL13, MRPL14, MRPL15, MRPL18, MRPL19, MRPL2, MRPL20, MRPL21, MRPL22,
MRPL23, MRPL24, MRPL28, MRPL30, MRPL32, MRPL34, MRPL35, MRPL37, MRPL38, MRPL39, MRPL4, MRPL40, MRPL41, MRPL42, MRPL43, MRPL44, MRPL46, MRPL47, MRPL48, MRPL49, MRPL50, MRPL51, MRPL53, MRPL54, MRPL57,
MRPL58, MRPL9, MRPS10, MRPS11, MRPS12, MRPS14, MRPS15, MRPS16, MRPS18B, MRPS2, MRPS22, MRPS23, MRPS25, MRPS26, MRPS27, MRPS28, MRPS30, MRPS31, MRPS34, MRPS35, MRPS5, MRPS9, MRTFA, MRTFB, MRTO4,
MS4A2, MSANTD4, MSC, MSGN1, MSH2, MSH3, MSH4, MSH6, MSI1, MSL3, MSLN, MSMB, MSMO1, MSN, MSRA, MSRB1, MSRB2, MSRB3, MSX1, MSX2, MT-CO2, MT-CYB, MT1A, MT1B, MT1E,
MT1F, MT1G, MT1H, MT1M, MT1X, MT2A, MT3, MTA1, MTA3, MTAP, MTARC1, MTARC2, MTBP, MTCH1, MTCH2, MTCL1, MTCP1, MTDH, MTERF1, MTERF2, MTERF3, MTERF4, MTF1, MTF2, MTFMT,
MTFR1, MTFR2, MTG1, MTG2, MTHFD1, MTHFD1L, MTHFD2, MTHFD2L, MTIF2, MTIF3, MTM1, MTMR2, MTO1, MTOR, MTPAP, MTPN, MTRES1, MTREX, MTRF1, MTRF1L, MTRFR, MTRR, MTSS1, MTUS1, MTUS2,
MUL1, MUM1, MUS81, MUSTN1, MUTYH, MVB12A, MVB12B, MVD, MVK, MVP, MX2, MXD1, MXD3, MXD4, MXI1, MYADM, MYBBP1A, MYBL1, MYBPC1, MYC, MYCBP, MYCBP2, MYCL, MYCN, MYCT1,
MYDGF, MYEF2, MYF6, MYH1, MYH10, MYH11, MYH13, MYH15, MYH2, MYH4, MYH6, MYH9, MYL1, MYL10, MYL2, MYLIP, MYLK2, MYLK3, MYNN, MYO10, MYO18A, MYO18B, MYO1A, MYO1B, MYO1C,
MYO1D, MYO1E, MYO1F, MYO5A, MYO5B, MYO6, MYO7A, MYO9B, MYOC, MYOCD, MYOD1, MYOF, MYOG, MYOM2, MYOT, MYOZ1, MYOZ2, MYPN, MYPOP, MYRF, MYRIP, MYSM1, MYT1, MYT1L, MZF1,
MZT1, MZT2A, MZT2B, N4BP1, N4BP2L2, NAA10, NAA11, NAA15, NAA16, NAA20, NAA25, NAA38, NAAA, NAB1, NAB2, NABP1, NABP2, NACA, NACA2, NACAD, NACC1, NACC2, NADK2, NAE1, NAF1,
NAGA, NAGLU, NAIF1, NAIP, NAMPT, NANOG, NANOGNB, NANOS2, NANOS3, NAP1L1, NAP1L2, NAP1L3, NAP1L4, NAP1L5, NAPG, NAPRT, NAPSA, NARF, NARS1, NARS2, NASP, NAT10, NAT14, NAT8, NAT8B,
NAXD, NAXE, NBAS, NBEA, NBEAL2, NBN, NBR1, NCAPD2, NCAPD3, NCAPG, NCAPG2, NCAPH, NCAPH2, NCBP1, NCBP2, NCDN, NCEH1, NCF1, NCF2, NCF4, NCK1, NCK2, NCOA2, NCOA3, NCOA4,
NCOA5, NCOA6, NCOA7, NCOR1, NCOR2, NCS1, NCSTN, NDC80, NDE1, NDEL1, NDFIP2, NDN, NDOR1, NDRG1, NDRG2, NDRG4, NDUFA1, NDUFA11, NDUFA12, NDUFA13, NDUFA3, NDUFA8, NDUFA9, NDUFAF2, NDUFAF3,
NDUFAF4, NDUFAF6, NDUFAF7, NDUFAF8, NDUFB11, NDUFB4, NDUFB5, NDUFB6, NDUFB7, NDUFB8, NDUFB9, NDUFC1, NDUFS1, NDUFS2, NDUFS3, NDUFS4, NDUFS5, NDUFS8, NDUFV2, NDUFV3, NEB, NECAB1, NECAB3, NECTIN1, NEDD1,
NEDD4, NEDD4L, NEDD8, NEDD9, NEFH, NEIL1, NEIL2, NEIL3, NEK1, NEK11, NEK2, NEK3, NEK5, NEK6, NEK8, NEK9, NELFE, NEMF, NENF, NES, NET1, NEU1, NEU4, NEURL4, NEUROD1,
NEUROD2, NEUROD4, NEUROD6, NEUROG1, NEUROG2, NEUROG3, NEXMIF, NEXN, NF1, NF2, NFAT5, NFATC1, NFATC2, NFATC2IP, NFATC3, NFATC4, NFE2, NFE2L1, NFE2L2, NFE2L3, NFE4, NFIA, NFIB, NFIC, NFIL3,
NFIX, NFKB1, NFKB2, NFKBIA, NFKBIB, NFKBID, NFKBIE, NFKBIL1, NFKBIZ, NFRKB, NFS1, NFU1, NFX1, NFXL1, NFYA, NFYB, NFYC, NGB, NGDN, NGF, NGFR, NGRN, NHEJ1, NHERF1, NHERF2,
NHLH1, NHLH2, NHLRC1, NHP2, NIBAN2, NICN1, NIF3L1, NIFK, NIN, NIP7, NIPA1, NIPA2, NIPBL, NIPSNAP1, NIPSNAP2, NIPSNAP3A, NISCH, NIT1, NIT2, NKD2, NKRF, NKX1-2, NKX2-1, NKX2-3, NKX2-4,
NKX2-5, NKX2-6, NKX2-8, NKX3-1, NKX3-2, NKX6-2, NKX6-3, NLE1, NLGN3, NLK, NLRC4, NLRC5, NLRP1, NLRP12, NLRP5, NMD3, NME1, NME3, NME4, NME6, NME7, NME9, NMNAT1, NMNAT2, NMNAT3,
NMRAL1, NMT1, NMT2, NNT, NOA1, NOAZFP, NOB1, NOBOX, NOC2L, NOC3L, NOC4L, NOCT, NOD2, NOL10, NOL11, NOL12, NOL3, NOL4, NOL6, NOL7, NOL8, NOL9, NOLC1, NOM1, NONO,
NOP10, NOP14, NOP16, NOP2, NOP53, NOP56, NOP58, NOS1, NOS1AP, NOS2, NOS3, NOSIP, NOSTRIN, NOTCH1, NOTCH2, NOTCH3, NOTCH4, NOTO, NOVA1, NOVA2, NOX1, NOX4, NOX5, NPAS1, NPAS2,
NPAS4, NPAT, NPC1, NPC2, NPEPL1, NPEPPS, NPFFR2, NPHP1, NPHP4, NPHS2, NPLOC4, NPM1, NPM2, NPM3, NPNT, NPPA, NPPC, NPTX1, NPY, NR0B1, NR0B2, NR1D1, NR1D2, NR1H2, NR1H3,
NR1I3, NR2E3, NR2F1, NR2F2, NR2F6, NR3C1, NR4A1, NR4A2, NR4A3, NR5A1, NR5A2, NRAS, NREP, NRG1, NRIP1, NRIP2, NRL, NRM, NRP1, NRROS, NRSN1, NRSN2, NSA2, NSD1, NSD2,
NSD3, NSDHL, NSFL1C, NSG1, NSL1, NSMCE1, NSMCE2, NSMCE3, NSMF, NSRP1, NSUN2, NSUN5, NT5C, NT5C3A, NT5DC3, NT5M, NTAN1, NTAQ1, NTF3, NTF4, NTHL1, NTMT1, NTMT2, NTN3, NTRK1,
NTRK2, NTS, NTSR1, NUAK1, NUAK2, NUB1, NUBP2, NUBPL, NUCB1, NUCB2, NUCKS1, NUCLEOLIN, NUDCD1, NUDCD2, NUDT1, NUDT12, NUDT13, NUDT16, NUDT19, NUDT2, NUDT21, NUDT5, NUDT6, NUDT7, NUDT8,
NUF2, NUFIP1, NUFIP2, NUGGC, NUMA1, NUMB, NUP107, NUP133, NUP153, NUP160, NUP214, NUP35, NUP37, NUP42, NUP43, NUP62, NUP85, NUP98, NUPR1, NUSAP1, NUTM1, NVL, NXF3, NXF5, NXN,
NXNL1, NXT2, OAS1, OAS2, OAS3, OASL, OAT, OAZ2, OAZ3, OBSCN, OBSL1, OCIAD1, OCIAD2, OCLN, OCRL, ODAD2, ODAD3, ODAM, ODF1, ODF2, ODF2L, OFD1, OGA, OGDH, OGDHL,
OGFOD1, OGFR, OGG1, OGT, OIP5, OLA1, OLFM3, OLFM4, OLIG1, OLIG2, OLIG3, OLR1, OMP, ONECUT1, ONECUT2, ONECUT3, OPA1, OPA3, OPALIN, OPHN1, OPRL1, OPRM1, OPTN, OR2A4, ORC1,
ORC2, ORC4, ORC5, ORC6, ORMDL2, ORMDL3, OSBP, OSBPL11, OSBPL1A, OSBPL7, OSBPL9, OSGEP, OSGEPL1, OSR1, OSR2, OSTM1, OTC, OTP, OTUB2, OTUD7A, OTUD7B, OTX1, OTX2, OVCA2, OVGP1,
OVOL1, OVOL2, OVOL3, OXA1L, OXCT1, OXCT2, OXLD1, OXNAD1, OXR1, OXSM, OXT, P2RX3, P2RY1, P2RY12, P2RY13, P3H1, P3H2, P3H4, P4HA1, P4HA2, P4HB, PA2G4, PABPC1, PABPC4, PABPN1,
PACRG, PACS1, PACS2, PACSIN1, PACSIN2, PACSIN3, PADI4, PADI6, PAFAH1B1, PAFAH1B2, PAGR1, PAK1, PAK1IP1, PAK3, PAK4, PAK5, PAK6, PALLD, PALM, PAN2, PAN3, PANK1, PANX1, PAPOLA, PAPOLB,
PAPOLG, PAQR3, PARD3, PARD6A, PARD6B, PARG, PARK7, PARL, PARM1, PARN, PARP1, PARP10, PARP12, PARP14, PARP15, PARP16, PARP2, PARP3, PARP4, PARP9, PARVA, PARVB, PARVG, PASD1, PASK,
PATE4, PATL1, PATL2, PATZ1, PAWR, PAX1, PAX2, PAX3, PAX5, PAX6, PAX7, PAX8, PAX9, PAXBP1, PAXIP1, PAXX, PBOV1, PBRM1, PBX1, PBX2, PBX3, PBX4, PBXIP1, PC, PCBD2,
PCBP1, PCBP2, PCBP3, PCCB, PCDHB4, PCGF1, PCGF2, PCGF3, PCGF5, PCGF6, PCIF1, PCK2, PCLAF, PCLO, PCM1, PCMT1, PCNA, PCNP, PCNT, PCP4, PCSK1, PCSK1N, PCSK2, PCSK5, PCSK6,
PCSK9, PCYOX1, PDC, PDCD10, PDCD11, PDCD2, PDCD4, PDCD5, PDCD6, PDCD6IP, PDE1A, PDE2A, PDE3B, PDE4B, PDE4D, PDE4DIP, PDE6D, PDE9A, PDF, PDGFC, PDGFRA, PDGFRB, PDHA1, PDHA2, PDHB,
PDIA2, PDIA3, PDIA4, PDIA5, PDIA6, PDILT, PDK1, PDK2, PDK3, PDK4, PDLIM1, PDLIM2, PDLIM3, PDLIM5, PDLIM7, PDPK1, PDS5A, PDS5B, PDX1, PDXK, PDXP, PDZD2, PDZD7, PEAK1, PEBP1,
PEBP4, PECR, PEG10, PELI1, PELO, PELP1, PER1, PER2, PER3, PERM1, PERP, PES1, PET100, PET117, PEX1, PEX10, PEX11A, PEX11B, PEX11G, PEX12, PEX13, PEX14, PEX16, PEX19, PEX2,
PEX26, PEX3, PEX5, PEX5L, PEX6, PEX7, PFDN2, PFDN4, PFDN5, PFKP, PFN1, PFN2, PFN3, PFN4, PGAM2, PGAM5, PGAP1, PGAP2, PGBD1, PGD, PGK2, PGM1, PGRMC1, PGS1, PHACTR1,
PHAX, PHB1, PHB2, PHC1, PHC2, PHC3, PHETA1, PHETA2, PHEX, PHF1, PHF11, PHF12, PHF13, PHF14, PHF2, PHF3, PHF6, PHF7, PHF8, PHIP, PHLDA1, PHLDB2, PHLPP1, PHLPP2, PHTF1,
PHTF2, PHYH, PHYHIPL, PHYKPL, PI4K2A, PI4KB, PIAS1, PIAS2, PIAS3, PIAS4, PIBF1, PICALM, PICK1, PIDD1, PIEZO1, PIF1, PIGG, PIGH, PIGT, PIGZ, PIK3C2A, PIK3C2B, PIK3C3, PIK3CB, PIK3CD,
PIK3CG, PIK3R1, PIK3R2, PIK3R4, PIK3R5, PIKFYVE, PIM1, PIMREG, PIN1, PIN4, PINK1, PINX1, PIP, PIP4K2A, PIP5K1A, PIP5K1C, PIPOX, PIR, PISD, PITHD1, PITPNM1, PITPNM2, PITRM1, PITX1, PITX2,
PITX3, PIWIL1, PIWIL2, PIWIL4, PKD1, PKD2, PKD2L1, PKDCC, PKHD1, PKIA, PKIB, PKIG, PKM, PKMYT1, PKN1, PKN2, PKN3, PKNOX1, PKNOX2, PKP1, PKP2, PKP3, PKP4, PLA2G12A, PLA2G15,
PLA2G1B, PLA2G2A, PLA2G3, PLA2G4A, PLA2G5, PLA2G6, PLAAT3, PLAG1, PLAGL1, PLAGL2, PLAT, PLBD1, PLCB1, PLCB4, PLCD4, PLCH1, PLCZ1, PLD1, PLD4, PLEC, PLEK2, PLEKHA2, PLEKHA3, PLEKHA7, PLEKHA8,
PLEKHF1, PLEKHF2, PLEKHG5, PLEKHH1, PLEKHH2, PLEKHH3, PLEKHO1, PLGRKT, PLIN1, PLIN2, PLIN3, PLIN4, PLIN5, PLK1, PLK2, PLK3, PLK4, PLK5, PLN, PLOD2, PLOD3, PLP2, PLPBP, PLPP3, PLRG1,
PLSCR1, PLSCR2, PLXNA1, PMAIP1, PMCH, PMEL, PML, PMPCA, PMS1, PMS2, PMVK, PNCK, PNISR, PNKD, PNKP, PNLDC1, PNMA1, PNMA2, PNMA3, PNO1, PNP, PNPLA2, PNPLA6, PNPLA7, PNPLA8,
PNPT1, PNRC1, PNRC2, POC1A, POC1B, POC5, POFUT1, POFUT2, POFUT3, POGK, POGZ, POLA1, POLB, POLD1, POLD2, POLD3, POLD4, POLDIP2, POLDIP3, POLE, POLE2, POLE3, POLE4, POLG, POLG2,
POLI, POLL, POLN, POLR1A, POLR1B, POLR1E, POLR1F, POLR1G, POLR2A, POLR2B, POLR2C, POLR2D, POLR2E, POLR2F, POLR2G, POLR2H, POLR2I, POLR2J, POLR2K, POLR2L, POLR3C, POLR3H, POLRMT, POMC, POMGNT2,
POMP, POMT1, PON1, PON2, PON3, POP7, POR, POSTN, POT1, POU2AF1, POU2F1, POU2F2, POU2F3, POU3F1, POU3F2, POU3F3, POU3F4, POU4F2, POU5F1, POU5F1B, POU5F2, POU6F1, POU6F2, PPARA, PPARD,
PPARG, PPARGC1A, PPARGC1B, PPHLN1, PPIA, PPIB, PPID, PPIE, PPIG, PPIL2, PPIL4, PPL, PPM1A, PPM1D, PPM1E, PPM1G, PPM1H, PPM1M, PPP1CA, PPP1CB, PPP1CC, PPP1R10, PPP1R12A, PPP1R13B, PPP1R13L,
PPP1R15A, PPP1R16B, PPP1R18, PPP1R1B, PPP1R26, PPP1R3B, PPP1R3D, PPP1R42, PPP1R7, PPP1R8, PPP1R9A, PPP1R9B, PPP2CA, PPP2CB, PPP2R1A, PPP2R2B, PPP2R3C, PPP2R5A, PPP2R5C, PPP2R5D, PPP3CA, PPP4C, PPP4R2, PPP4R3A, PPP5C,
PPP6R2, PPT1, PPT2, PPTC7, PPWD1, PQBP1, PRAC1, PRAC2, PRAME, PRC1, PRCC, PRCP, PRDM1, PRDM10, PRDM12, PRDM13, PRDM15, PRDM16, PRDM2, PRDM4, PRDM5, PRDM6, PRDM7, PRDM9, PRDX1,
PRDX3, PRDX4, PRDX5, PRDX6, PREB, PRELID1, PREP, PREPL, PREX1, PRF1, PRG2, PRICKLE1, PRICKLE4, PRIMPOL, PRKAA1, PRKAB1, PRKACA, PRKACB, PRKAG1, PRKAR2A, PRKAR2B, PRKCA, PRKCB, PRKCD, PRKCE,
PRKCG, PRKCI, PRKCSH, PRKCZ, PRKD1, PRKD2, PRKDC, PRKG1, PRKN, PRKRIP1, PRKX, PRM2, PRMT1, PRMT2, PRMT3, PRMT5, PRMT6, PRMT7, PRMT8, PRNP, PROCR, PROM1, PROM2, PROP1, PRORP,
PROX1, PROX2, PRP4K, PRPF18, PRPF19, PRPF3, PRPF31, PRPF38A, PRPF39, PRPF4, PRPF6, PRPF8, PRR11, PRR13, PRR5L, PRRC1, PRRC2A, PRRX1, PRRX2, PRSS12, PRSS16, PRSS35, PRSS37, PRSS41, PRSS50,
PRSS56, PRUNE1, PRX, PRXL2A, PRXL2B, PSAP, PSAPL1, PSD, PSD2, PSD3, PSD4, PSEN1, PSEN2, PSENEN, PSKH1, PSMA1, PSMA2, PSMA3, PSMA4, PSMA5, PSMA6, PSMA7, PSMA8, PSMB1, PSMB11,
PSMB2, PSMB3, PSMB4, PSMB5, PSMB6, PSMB7, PSMC1, PSMC2, PSMC3, PSMC3IP, PSMC4, PSMC5, PSMC6, PSMD10, PSMD11, PSMD13, PSMD14, PSMD3, PSMD7, PSMD8, PSMD9, PSME3, PSME3IP1, PSME4, PSMF1,
PSMG1, PSMG2, PSPC1, PSRC1, PSTK, PSTPIP2, PTAFR, PTBP1, PTBP3, PTCD1, PTCD2, PTCD3, PTCH1, PTEN, PTF1A, PTGDS, PTGES2, PTGES3, PTGFRN, PTGIS, PTGR3, PTGS1, PTGS2, PTH1R, PTHLH,
PTK2, PTK2B, PTK6, PTMA, PTMS, PTN, PTOV1, PTP4A1, PTP4A2, PTP4A3, PTPA, PTPMT1, PTPN1, PTPN11, PTPN12, PTPN13, PTPN14, PTPN18, PTPN2, PTPN20, PTPN21, PTPN22, PTPN23, PTPN3, PTPN4,
PTPN6, PTPN7, PTPRE, PTPRN2, PTRH1, PTRH2, PTS, PTTG1, PTTG1IP, PTTG2, PUF60, PUM2, PUM3, PURA, PURB, PURG, PUS1, PUS3, PUSL1, PVALB, PWP1, PXDN, PXMP2, PXMP4, PXT1,
PXYLP1, PYCARD, PYCR1, PYDC1, PYDC2, PYM1, PYURF, QDPR, QKI, QPCTL, QRSL1, QSOX1, QTRT1, QTRT2, R3HDM2, R3HDM4, RAB10, RAB11A, RAB11B, RAB11FIP1, RAB11FIP2, RAB11FIP3, RAB11FIP4, RAB11FIP5, RAB12,
RAB13, RAB14, RAB17, RAB18, RAB19, RAB1A, RAB1B, RAB20, RAB21, RAB22A, RAB23, RAB24, RAB25, RAB26, RAB27A, RAB27B, RAB29, RAB2A, RAB30, RAB31, RAB32, RAB33A, RAB33B, RAB34, RAB35,
RAB36, RAB37, RAB38, RAB39A, RAB39B, RAB3A, RAB3B, RAB3C, RAB3D, RAB3IP, RAB40AL, RAB41, RAB42, RAB43, RAB4A, RAB4B, RAB5A, RAB5B, RAB5C, RAB6A, RAB6B, RAB6C, RAB7A, RAB7B, RAB8A,
RAB8B, RAB9A, RAB9B, RABAC1, RABEP1, RABEP2, RABEPK, RABGAP1, RABGAP1L, RABGEF1, RABL6, RAC1, RACGAP1, RACK1, RAD1, RAD17, RAD18, RAD21, RAD21L1, RAD23B, RAD50, RAD51, RAD51AP1, RAD51B, RAD51C,
RAD51D, RAD52, RAD54B, RAD54L, RAD54L2, RAD9A, RAE1, RAET1G, RAF1, RAG1, RAG2, RAI1, RAI14, RALA, RALB, RALGAPA1, RALGDS, RALY, RAMAC, RAMP2, RAMP3, RAN, RANBP1, RANBP10, RANBP2,
RANBP3, RANBP6, RANBP9, RANGAP1, RANGRF, RAP1A, RAP1B, RAP1GAP2, RAP1GDS1, RAP2A, RAPGEF1, RAPGEF2, RAPGEF5, RAPGEF6, RAPH1, RAPSN, RARA, RARB, RARG, RARS1, RARS2, RASD1, RASGEF1B, RASGRP1, RASL10A,
RASL11A, RASSF1, RASSF2, RASSF5, RASSF9, RAVER1, RAVER2, RAX, RAX2, RB1, RBBP4, RBBP5, RBBP6, RBBP7, RBBP8, RBBP9, RBFA, RBFOX1, RBFOX2, RBFOX3, RBL1, RBL2, RBM10, RBM11, RBM15B,
RBM19, RBM20, RBM22, RBM23, RBM24, RBM28, RBM3, RBM34, RBM38, RBM39, RBM4, RBM42, RBM45, RBM47, RBM4B, RBM5, RBM6, RBM7, RBM8A, RBMS1, RBMS2, RBMX, RBMXL2, RBMY1A1, RBMY1B,
RBMY1D, RBMY1E, RBPJ, RBPJL, RBSN, RC3H1, RC3H2, RCAN1, RCBTB1, RCC1, RCC1L, RCC2, RCHY1, RCL1, RCN1, RCN2, RCOR1, RCOR2, RCOR3, RDH10, RDH14, RDH16, RDM1, RDX, REC8,
RECQL, RECQL4, RECQL5, REEP1, REEP2, REEP4, REEP6, REL, RELA, RELB, RELL1, REP15, REPIN1, RER1, RERE, RERG, RESP18, REST, RET, RETN, RETREG1, REV3L, REXO2, REXO4, RFC1,
RFC2, RFC3, RFC4, RFC5, RFFL, RFK, RFLNB, RFTN1, RFWD3, RFX1, RFX2, RFX3, RFX4, RFX5, RFX6, RFX7, RFX8, RFXAP, RGCC, RGL4, RGMA, RGMB, RGN, RGS10, RGS12,
RGS13, RGS14, RGS17, RGS19, RGS2, RGS20, RGS22, RGS4, RGS6, RGS7, RGS7BP, RGS9, RHBDD1, RHBDD2, RHBG, RHCG, RHNO1, RHO, RHOA, RHOB, RHOBTB3, RHOC, RHOD, RHOF, RHOT1

Gene set: intracellular organelle
Organized structure of distinctive morphology and function, occurring within the cell. Includes the nucleus, mitochondria, plastids, vacuoles, vesicles, ribosomes and the cytoskeleton. Excludes the plasma membrane. (Gene Ontology, GO_0043229)
Link: http://amigo.geneontology.org/amigo/term/GO:0043229
